GO term: retinyl-palmitate esterase activity
Species: Canis lupus familiaris
Database: Gene Ontology annotations
Description: Catalysis of the reaction: retinyl palmitate + H2O = retinol + palmitate + H+.
Identifier: GO:0050253
Parent terms: is a carboxylic ester hydrolase activity
Child terms with annotated genes: all-trans-retinyl-palmitate hydrolase, 11-cis retinol forming activity (1)
Aspect: molecular function
Evidence codes: IBA biological aspect of ancestor; IEA electronic annotation

Genes annotated directly (4):
- PNPLA4 (patatin like phospholipase domain containing 4): enables, IEA
- PLB1 (phospholipase B1): enables, IBA; IEA
- PNPLA2 (patatin like phospholipase domain containing 2): enables, IEA
- LIPE (lipase E, hormone sensitive type): enables, IEA

Further genes annotated to more specific terms (1):
- RPE65 (retinoid isomerohydrolase RPE65)
